Organism: Homo sapiens
Source: Harmonizome dataset DGIdb Drug Targets 2026
Set type: drug
Association: protein-drug associations by data aggregation and curation
Measurement: association by data aggregation

Genes (20):
- NUP62 (nucleoporin 62)
- DVL2 (dishevelled segment polarity protein 2)
- ARF1 (ARF GTPase 1)
- UHRF1 (ubiquitin like with PHD and ring finger domains 1)
- KMT2D (lysine methyltransferase 2D)
- EGFR (epidermal growth factor receptor)
- ERBB2 (erb-b2 receptor tyrosine kinase 2)
- NF1 (neurofibromin 1)
- ERBB3 (erb-b2 receptor tyrosine kinase 3)
- EML4 (EMAP like 4)
- ERBB4 (erb-b2 receptor tyrosine kinase 4)
- NR1I2 (nuclear receptor subfamily 1 group I member 2)
- KRAS (KRas proto-oncogene, GTPase)
- AKT1 (AKT serine/threonine kinase 1)
- NRG1 (neuregulin 1)
- ALK (ALK receptor tyrosine kinase)
- PTEN (phosphatase and tensin homolog)
- ROS1 (ROS proto-oncogene 1, receptor tyrosine kinase)
- BRAF (B-Raf proto-oncogene, serine/threonine kinase)
- PIK3CA (phosphatidylinositol-4,5-bisphosphate 3-kinase catalytic subunit alpha)

Gene set: AFATINIB
A quinazoline compound having a 3-chloro-4-fluoroanilino group at the 4-position, a 4-dimethylamino-trans-but-2-enamido group at the 6-position, and an (S)-tetrahydrofuran-3-yloxy group at the 7-position. Used (as its dimaleate salt) for the first-line treatment of patients with metastatic non-small cell lung cancer. (Chemical Entities of Biological Interest Ontology, CHEBI_61390)
Link: https://dgidb.org/results?searchType=drug&searchTerms=AFATINIB
